Organism: Mus musculus (genes given as human orthologs)
Source: Harmonizome dataset ENCODE Transcription Factor Binding Site Profiles
Set type: transcription factor binding site profile
Association: gene-transcription factor binding site profile associations by binding of transcription factor near transcription start site of gene in cell line
Measurement: transcription factor DNA-binding by ChIP-seq

Genes (2096):
AASDH, ABCA3, ABCB7, ABCB8, ABCC10, ABCC4, ABCC6, ABCD1, ABCF1, ABCF3, ABHD11, ABHD15, ABHD16A, ACAD11, ACADVL, ACAT2, ACD, ACIN1, ACOT13, ACOT2, ACOT9, ACP1, ACRBP, ACSL4, ACSL5,
ACTG1, ACTL10, ACTL7A, ACTR10, ACTR8, ACY3, ADAM10, ADCY4, ADD1, ADGRG3, ADH5, ADHFE1, ADIG, ADK, AFG3L2, AGBL2, AGER, AGPAT1, AGTR1, AIFM1, AIFM3, AK7, AKAP5, AKAP8, AKAP8L,
AKR7A2, AKT1, ALDOC, ALG13, ALG9, ALKBH7, AMDHD2, AMH, AMIGO3, AMMECR1, ANAPC16, ANAPC2, ANGEL2, ANKIB1, ANKLE1, ANKLE2, ANKRA2, ANKRD10, ANKRD13D, ANKRD23, ANKRD49, ANKRD52, ANKRD60, ANKRD63, ANKRD9,
ANKS1A, ANO7, ANTKMT, ANXA4, ANXA5, ANXA7, AOC2, AOC3, AP1G2, AP1S2, AP3B1, AP3M1, AP5M1, APEX1, APEX2, APLP2, APOE, APOM, AQP11, ARAF, ARF1, ARF4, ARHGAP35, ARHGAP4, ARHGAP45,
ARHGEF25, ARID1A, ARID1B, ARL15, ARL16, ARL6IP1, ARL6IP4, ARPC2, ARPC5L, ARTN, ASB1, ASCC1, ASXL2, ATAD1, ATAD2B, ATAT1, ATF1, ATF4, ATF5, ATF6B, ATG4D, ATL2, ATP11C, ATP1B2, ATP1B3,
ATP23, ATP5F1E, ATP6AP1, ATP6AP2, ATP6V0C, ATP6V0E1, ATP6V1G2, ATP8B2, ATP8B3, ATRIP, ATRX, ATXN2, ATXN7L3, AURKAIP1, AVIL, AVPI1, AVPR2, AXIN1, B3GALNT2, B3GALT4, B3GAT3, B3GNT4, B3GNT6, B3GNT9, B4GALNT2,
B4GALT2, B4GALT7, BAG2, BAG5, BAG6, BAIAP2, BAIAP2L2, BAK1, BANF1, BAP1, BBLN, BBS1, BBS10, BBS12, BCAP29, BCAP31, BCL2, BCL2L11, BCL2L2, BCLAF1, BCLAF3, BCORL1, BCS1L, BDP1, BECN1,
BID, BIRC5, BIRC6, BIVM, BLOC1S5, BLTP1, BLTP3A, BMI1, BMPR1A, BMPR2, BNIP1, BNIP3L, BOLA1, BORA, BPNT1, BRCC3, BRD2, BRD4, BRICD5, BRPF3, BRWD3, BSCL2, BTBD6, BTBD9, BTG1,
BTG3, BUD13, BYSL, BZW1, C11orf24, C11orf71, C14orf119, C15orf40, C17orf107, C17orf58, C19orf25, C19orf53, C19orf67, C1D, C1GALT1C1, C1QBP, C1QTNF12, C2orf42, C2orf69, C3orf62, C4A, C5orf24, C5orf34, C6orf136, C6orf47,
C6orf89, C7orf25, C8G, C8orf82, CA9, CAB39L, CACFD1, CACNA1C, CACNB1, CACTIN, CAGE1, CALM1, CAMK1, CAMK2G, CAMK2N2, CAMP, CAMSAP1, CAP1, CAPN10, CAPN11, CAPN7, CARF, CARM1, CASC3, CASK,
CASTOR1, CAT, CATSPER2, CATSPERD, CATSPERH, CBLL1, CBLN3, CBS, CBX5, CCDC124, CCDC125, CCDC137, CCDC138, CCDC154, CCDC166, CCDC167, CCDC169, CCDC17, CCDC183, CCDC24, CCDC25, CCDC27, CCDC28B, CCDC32, CCDC43,
CCDC62, CCDC71, CCDC74A, CCDC77, CCER2, CCM2, CCNB1, CCNB2, CCND3, CCNF, CCNL2, CCNT1, CCNT2, CCNYL1, CCT3, CD320, CD46, CD48, CD68, CD9, CDC37L1, CDC42SE2, CDC5L, CDK10, CDK13,
CDK16, CDK2AP1, CDK5R1, CDK6, CDKL4, CDKL5, CDKN2B, CDPF1, CEBPB, CEL, CENATAC, CEND1, CENPH, CENPI, CEP43, CERS1, CFAP141, CFAP157, CFL1, CGRRF1, CHCHD1, CHCHD5, CHD1, CHKA, CHKB,
CHML, CHMP7, CHRM4, CHRNA10, CHRNB1, CHTF18, CIART, CIDEB, CIMIP2B, CIPC, CISD3, CLCA2, CLDN15, CLDN22, CLDN6, CLIC1, CLIC3, CLK1, CLK3, CLN5, CLPP, CLPTM1L, CLTC, CMTR1, CMYA5,
CNBD2, CNIH2, CNP, CNPY3, COA8, COL11A2, COL20A1, COL7A1, COL9A3, COMMD5, COMMD6, COMT, COP1, COPS7A, COQ10A, CORO1B, COX18, COX6A2, COX7B, COX8BP, COXFA4L2, CPLANE1, CPT1C, CPT2, CPTP,
CRABP2, CRAT, CRIPT, CRTAP, CRYGS, CRYL1, CSE1L, CSK, CSNK1D, CSNK2A1, CSNK2B, CSPG5, CSRNP2, CTBP1, CTDNEP1, CTH, CTPS2, CTSL, CTSW, CUL4B, CUL5, CUL7, CUL9, CUTA, CXorf38,
CYB561, CYB561D2, CYB5D1, CYB5R3, CYC1, CYP11B2, CYP26C1, CYP27B1, D2HGDH, DALRD3, DAND5, DAP3, DARS1, DAXX, DCAF11, DCAF5, DCAF8, DCAKD, DCDC2B, DCP1A, DDAH2, DDB1, DDHD1, DDIT4, DDN,
DDRGK1, DDX11, DDX39A, DDX3Y, DDX46, DDX51, DDX55, DDX6, DEAF1, DECR2, DEDD2, DEF6, DENND11, DENND1C, DENND4B, DENND6A, DERL3, DESI1, DEXI, DGAT1, DHPS, DHRS11, DHX33, DHX37, DHX57,
DHX58, DHX9, DIABLO, DKC1, DLD, DLEU2, DLX1, DMAC2L, DNAAF2, DNAH10, DNAJB14, DNAJB2, DNAJC28, DNAJC3, DNAJC4, DNAJC5, DNAJC9, DNASE1, DNASE1L1, DNASE1L2, DNASE2, DND1, DNPH1, DOCK9, DOK3,
DPF2, DPH7, DPM2, DQX1, DR1, DRC5, DRC8, DTX3, DUS1L, DUS3L, DUSP1, DUSP13B, DUSP2, DUSP28, DVL2, DXO, DYNC1H1, DYNC1LI1, DYNLT1, DYRK1B, E4F1, ECD, ECI1, ECM1, EDC4,
EDEM2, EDF1, EEF1AKMT1, EEF1E1, EFCAB11, EFEMP2, EFNB1, EFNB3, EGFL8, EHD4, EHMT2, EIF1, EIF1AD, EIF1AX, EIF1B, EIF2AK2, EIF2D, EIF2S3, EIF3I, EIF4E2, EIPR1, ELAVL3, ELK1, ELK4, ELL,
ELL3, ELMO3, ELMOD3, ELP2, ELP5, EMD, EMILIN2, EML4, ENDOG, ENTR1, ENTREP3, EP300, EP400, EPN1, EPS15L1, EPS8L2, ERCC3, ERCC6, ERGIC1, ERP27, ESAM, ETV3, EWSR1, EXO1, EXOC3,
EXOC5, EXOSC1, EXOSC6, EZR, F2R, F8A1, FAAP100, FAHD1, FAM107B, FAM117B, FAM120A, FAM120AOS, FAM120C, FAM149B1, FAM151B, FAM174C, FAM193A, FAM194C, FAM209B, FAM3A, FAM50A, FAM89B, FANCD2OS, FANCE, FARP2,
FASTKD4, FAU, FBXL12, FBXL15, FBXL17, FBXL22, FBXL6, FBXL9P, FBXO11, FBXO22, FBXO5, FBXO6, FBXW5, FDX2, FDXR, FEM1A, FERMT3, FES, FHIP2B, FIBP, FKBP2, FKBPL, FLNA, FLOT1, FLVCR1,
FMR1, FNBP1, FOXJ1, FOXK2, FOXO4, FOXP4, FOXRED1, FRAT2, FREY1, FRMD8, FSCN3, FTL, FTSJ1, FTSJ3, FUNDC2, FUOM, FZR1, G6PD, GABBR1, GADD45B, GADD45GIP1, GAL3ST1, GAL3ST2, GALE, GAMT,
GANAB, GAPDH, GAPVD1, GART, GATA1, GBA2, GCAT, GCH1, GDF1, GDI1, GDPD1, GDPD2, GEMIN6, GFER, GFM2, GFPT1, GFPT2, GGCX, GGNBP1, GHITM, GIPC3, GJC2, GLG1, GLMP, GLOD5,
GLT8D1, GLUD1, GLUL, GMIP, GNB1L, GNG13, GNG3, GNL1, GNL3L, GNMT, GOLGA2, GP5, GPAA1, GPAM, GPANK1, GPATCH11, GPBAR1, GPN2, GPR153, GPR180, GPR68, GPR75, GPSM3, GPT, GPX4,
GRAMD2A, GRIN2D, GRIN3B, GRM2, GSS, GSTCD, GSTO2, GSTP1, GTF2A1, GTF2F1, GTF2H5, GTF2IRD1, GTPBP2, GUCA1B, GUCY2GP, GZMM, H1-0, H1-1, H1-2, H1-3, H1-4, H1-5, H2AC11, H2AC12, H2AC13,
H2AC20, H2AC21, H2AC4, H2AC6, H2AC7, H2AC8, H2AX, H2BC11, H2BC12, H2BC13, H2BC21, H2BC3, H2BC4, H2BC6, H2BC7, H2BC8, H2BC9, H3C1, H3C10, H3C11, H3C2, H3C3, H3C4, H3C6, H3C7,
H4C1, H4C11, H4C13, H4C4, H4C9, HAAO, HACD3, HAGH, HAL, HAMP, HAS3, HAUS3, HAX1, HCCS, HCFC1, HCFC1R1, HDGFL2, HDIP1, HDLBP, HEATR3, HEATR5B, HECTD4, HELZ2, HES6, HEXB,
HEXIM1, HGH1, HGS, HIGD1A, HIGD1B, HIGD2A, HIP1R, HLA-A, HLA-DMA, HLA-E, HMCES, HMGA1, HMGB3, HMGCL, HMGN2, HMGXB3, HMOX2, HNRNPA1, HNRNPC, HNRNPLL, HNRNPM, HNRNPUL2, HOMEZ, HOXB13, HOXC5,
HP1BP3, HPRT1, HS6ST1, HSD17B10, HSD17B8, HSF2BP, HSF4, HSP90AA1, HSPA4, HSPA8, HSPB9, HTATSF1, HTRA4, HUWE1, HYAL3, HYKK, HYOU1, HYPK, IAH1, IARS1, ICAM4, ICAM5, ID2, IDH3G, IER2,
IER3, IFI30, IFI35, IFNAR1, IFRD1, IFRD2, IGF2R, IKBKG, IL11RA, IL17C, IL17RA, IL18R1, IL20RB, IL4I1, ILKAP, ILRUN, IMP3, IMPACT, IMPDH2, INAFM1, ING4, INKA1, INO80C, INPP5F, INPP5K,
INTS11, INTS12, INTS2, INTS5, INTS6, INTS6L, IP6K1, IPO4, IPPK, IQCC, IRF7, IRF9, ISCA1, ITCH, ITFG2, ITGA2B, ITGA5, ITGB1BP2, ITIH3, ITPKA, ITPR3, JDP2, JPT1, JPT2, JPX,
JUND, KAT2A, KAT2B, KAT8, KCMF1, KCND1, KCNK7, KCTD20, KCTD5, KDELR3, KDM4B, KDM5A, KDM5D, KDM6A, KDM6B, KEAP1, KHDC4, KHNYN, KIAA0319, KIDINS220, KIF11, KIF21B, KIF22, KIF4A, KIFC1,
KISS1R, KLC1, KLC4, KLF7, KLHDC3, KLHDC8B, KLHDC9, KLHL12, KLHL15, KLHL17, KMT2A, KMT2E, KPNA4, KPTN, KRIT1, KRTCAP3, L2HGDH, LAG3, LAGE3, LAMP2, LAS1L, LATS1, LCAT, LCLAT1, LCT,
LDLRAP1, LENEP, LENG9, LGALS4, LHB, LIMD2, LIME1, LLGL2, LMF1, LNPEP, LOC100129924, LOC100130705, LOC101929469, LOC102288414, LOC646862, LOC648044, LOC728392, LONP1, LPCAT1, LPIN2, LRCH3, LRG1, LRMDA, LRPPRC, LRRC24,
LRRC45, LRRC73, LRRD1, LRRN4CL, LSM11, LSM2, LTB4R2, LUC7L, LUC7L2, LUC7L3, LY6E, LY6G5B, LZTS2, MACROD1, MAD2L1, MAD2L1BP, MAEA, MAGEE1, MAGT1, MAMDC4, MAN2A1, MANBA, MAP2K2, MAP2K3, MAPK14,
MAPK8IP3, MAPKAP1, MARCKSL1, MARVELD2, MASP2, MAVS, MAZ, MBD3, MBD6, MCCC2, MCFD2, MCTS1, MDP1, MEA1, MED12, MED14, MED20, MEIOB, MEMO1, METRN, METTL3, METTL4, MEX3D, MFSD2B, MFSD6,
MID1IP1, MIDN, MIEF1, MIF, MIF4GD, MINPP1, MIPOL1, MIR106B, MIR1224, MIR126, MIR1306, MIR141, MIR142, MIR144, MIR186, MIR191, MIR192, MIR194-2, MIR195, MIR200C, MIR21, MIR219A1, MIR219A2, MIR25, MIR3064,
MIR324, MIR328, MIR374C, MIR421, MIR423, MIR424, MIR425, MIR451A, MIR486-1, MIR497, MIR503, MIR615, MIR671, MIR877, MIR93, MIR99B, MIRLET7B, MIRLET7E, MKNK1, MLH3, MLST8, MLX, MMP14, MMP23B, MNMIP1,
MON1A, MORN2, MOSPD1, MOV10, MPC1, MPDU1, MPHOSPH8, MPHOSPH9, MPND, MPV17, MPZ, MRE11, MRM1, MRPL12, MRPL14, MRPL2, MRPL20, MRPL24, MRPL28, MRPL33, MRPL36, MRPL41, MRPL43, MRPL49, MRPL53,
MRPS10, MRPS16, MRPS18A, MRPS26, MRPS6, MSANTD2, MSH2, MSH5, MSL3, MSMP, MSN, MSRB1, MSTO1, MTA2, MTA3, MTARC1, MTCH1, MTCP1, MTERF3, MTF1, MTFMT, MTFP1, MTFR2, MTG2, MTMR11,
MTRFR, MTTP, MUSTN1, MVP, MYBPC3, MYDGF, MYL12A, MYL12B, MYL6, MYLIP, MYO15A, MYO1C, MYO1F, MYPOP, MZB1, MZT1, N4BP2, NAA10, NAA38, NACAD, NADK, NAPRT, NAT10, NAT14, NAT9,
NAV1, NCAPH, NCBP2, NCKIPSD, NCOA3, NDUFA1, NDUFA11, NDUFA12, NDUFA13, NDUFAF3, NDUFB11, NDUFV2, NECAB3, NEIL1, NEK4, NEK9, NEURL4, NFKBIA, NFKBID, NFKBIL1, NFRKB, NFU1, NFX1, NFYA, NHERF1,
NIBAN1, NIBAN3, NISCH, NKIRAS2, NKRF, NKX6-2, NLGN3, NLRC3, NME2, NME3, NME4, NOA1, NOC4L, NOL10, NOLC1, NONO, NOP16, NOP2, NOXO1, NPB, NPFF, NPM3, NPPA, NRAS, NRBF2,
NRM, NRN1L, NRXN2, NSA2, NSRP1, NSUN4, NT5DC2, NTF4, NTHL1, NTMT1, NTN3, NTNG2, NUAK1, NUDT17, NUDT18, NUDT3, NUDT8, NUFIP2, NUP210L, NUP42, NUP58, NUP62, NXF1, OCRL, OFD1,
OGDH, OGG1, OGT, OPTC, OR52W1, ORAI1, ORAI3, ORM2, OSBPL2, OSGEP, OTUB1, OTUD5, OXLD1, P4HB, PABIR1, PABIR2, PABPC4, PABPN1, PACC1, PACS1, PAFAH1B1, PAM16, PANK4, PAPOLG, PAQR6,
PARD6A, PARK7, PARP2, PARP6, PARVG, PATZ1, PBDC1, PBX2, PBXIP1, PCBP1, PCIF1, PCK2, PCNP, PCP2, PCSK4, PCYOX1, PCYOX1L, PCYT2, PDCD2, PDCD6, PDCD7, PDE6G, PDHA1, PDHB, PDIA2,
PDIA3, PDIA6, PDK3, PDLIM5, PDPK1, PDZD11, PEA15, PEX11B, PEX6, PFDN6, PFKFB1, PGAM2, PGAP3, PGAP6, PGBD1, PGK1, PGLS, PGLYRP1, PGP, PGRMC1, PGRMC2, PHF1, PHF14, PHF6, PHF7,
PHF8, PHKA2, PHKG1, PI4KA, PIF1, PIGF, PIGL, PIGO, PIGQ, PIM2, PISD, PJA1, PKD1, PKMYT1, PKNOX1, PLA2G4F, PLCL2, PLCXD1, PLEC, PLEKHM2, PLEKHN1, PLEKHO2, PLK3, PLOD1, PLPP5,
PLSCR3, PLXNB2, PMF1, PMPCA, PNKP, PNLDC1, PNMA1, PNP, PNPLA7, PNRC2, PODXL2, POFUT4, POGLUT2, POLD4, POLDIP2, POLH, POLN, POLR2A, POLR2B, POLR2C, POLR2J, POLR2K, POLR3D, POLR3K, POMP,
POMT1, POP7, PORCN, PPARD, PPIB, PPM1A, PPP1CA, PPP1R12A, PPP1R1B, PPP1R21, PPP1R27, PPP1R3F, PPP2R1A, PPP2R2A, PPP2R5A, PPP2R5D, PPP2R5E, PPP3CB, PPP4C, PPP4R1, PPP4R3A, PPP5C, PPT2, PQBP1, PRAF2,
PRAM1, PRDM9, PRDX3, PRDX4, PRELID1, PRKAG1, PRKAR2A, PRKCD, PRKCE, PRKD2, PRKX, PRODH, PRP4K, PRPF3, PRPF38B, PRPSAP1, PRR12, PRR22, PRR29, PRR3, PRRC2A, PRRG1, PRSS33, PRSS53, PRSS8,
PRXL2A, PSEN2, PSMB1, PSMB4, PSMB8, PSMC3IP, PSMC5, PSMD2, PSMG4, PSORS1C2, PSPN, PTDSS1, PTEN, PTGER1, PTMA, PTMS, PTPA, PTPN11, PTPN23, PTPN7, PTPRA, PTPRCAP, PTPRVP, PTRH1, PTRH2,
PURB, PWP2, PXYLP1, PYCARD, PYCR2, PYCR3, PYGL, PYGO2, PYM1, QKI, QSOX1, R3HDM4, RAB10, RAB11FIP3, RAB24, RAB3D, RAB5A, RAB5IF, RAB9A, RABGEF1, RABIF, RAC3, RAD51, RALBP1, RALGAPA1,
RANBP3, RANGRF, RAP1GDS1, RAP2C, RAPGEFL1, RASD1, RASL10A, RB1CC1, RBBP7, RBFA, RBIS, RBM10, RBM14, RBM22, RBM26, RBM3, RBM4, RBM4B, RBM5, RBM6, RBM7, RBMX, RBX1, RC3H1, RCC2,
RCOR1, RCOR2, REEP2, REEP6, RELB, RETSAT, REV1, REX1BD, REXO4, RFESD, RFT1, RFTN1, RFX3, RGL2, RGP1, RGS19, RHBDD1, RHBDD3, RHBDF2, RHOA, RHOT1, RHOT2, RILP, RIN1, RING1,
RINL, RIOK1, RIPK1, RIPK3, RLIM, RNASEH2B, RNASET2, RNF151, RNF181, RNF19A, RNF34, RNF5, RNF6, RNF8, RNFT1, RNPC3, RNPS1, ROPN1L, RPF2, RPL10, RPL10A, RPL18, RPL18A, RPL22L1, RPL27,
RPL36, RPL36A, RPL41, RPL7L1, RPL8, RPLP1, RPP21, RPPH1, RPRD2, RPS11, RPS15, RPS2, RPS28, RPS6KA2, RPUSD1, RPUSD4, RRP1B, RRP36, RSPH3, RSPH6A, RSPH9, RTF1, RTKN, RUSC1, RXRB,
S1PR4, SAC3D1, SACK1E, SAFB, SAFB2, SAMD1, SAMD8, SANBR, SAP30L, SAPCD1, SAPCD2, SAR1A, SARS1, SART1, SBF1, SCAF8, SCAI, SCAMP3, SCAND1, SCAPER, SCARNA6, SCCPDH, SCFD1, SCG5, SCLY,
SCN1B, SDHC, SDHD, SDR39U1, SEBOX, SEC14L2, SEC16A, SEC24A, SEC24C, SECISBP2, SECTM1, SELENOH, SENP3, SENP5, SEPTIN2, SEPTIN8, SERAC1, SERINC4, SERINC5, SERPINB6, SERPINC1, SESN2, SET, SETD1A, SETDB2,
SF3B2, SF3B4, SF3B6, SFMBT1, SFT2D1, SGO1, SGSM2, SH2B2, SH2B3, SH3BGRL3, SH3TC2, SH3YL1, SHD, SHF, SHLD2, SIK1, SIMC1, SIPA1, SIRAL1, SIRT1, SIRT7, SIX5, SLC10A3, SLC16A11, SLC17A9,
SLC1A5, SLC25A10, SLC25A15, SLC25A17, SLC25A18, SLC25A2, SLC25A22, SLC25A30, SLC25A34, SLC25A38, SLC25A39, SLC25A41, SLC25A43, SLC25A5, SLC25A53, SLC27A3, SLC29A2, SLC30A6, SLC33A2, SLC35A2, SLC35D2, SLC35E2A, SLC35H1, SLC37A1, SLC37A4,
SLC38A12, SLC39A14, SLC39A2, SLC39A5, SLC39A6, SLC39A7, SLC40A1, SLC44A4, SLC50A1, SLC52A2, SLC5A3, SLC61A1, SLC66A1, SLC71A1, SLC75A1, SLC7A3, SLFNL1, SLURP1, SMCHD1, SMDT1, SMG5, SMG8, SMURF2, SNAP29, SNAPC4,
SNHG5, SNHG8, SNHG9, SNORA15, SNORA16A, SNORA17B, SNORA24, SNORA28, SNORA2B, SNORA2C, SNORA31, SNORA41, SNORA44, SNORA61, SNORA62, SNORA64, SNORA68, SNORA69, SNORA70, SNORA75, SNORA78, SNORA81, SNORD104, SNORD11, SNORD110,
SNORD12, SNORD15B, SNORD1A, SNORD1B, SNORD22, SNORD23, SNORD35A, SNORD35B, SNORD37, SNORD42A, SNORD45B, SNORD47, SNORD4A, SNORD52, SNORD53, SNORD57, SNORD61, SNORD65, SNORD68, SNORD69, SNORD71, SNORD83B, SNORD87, SNORD91A, SNORD92,
SNORD99, SNRPG, SNX12, SNX6, SNX9, SOAT2, SOCS7, SOD2, SON, SORT1, SOS1, SOX15, SPACA4, SPAG4, SPAG5, SPAG7, SPAST, SPATS2, SPCS1, SPDYA, SPEF1, SPEM1, SPHK2, SPI1, SPIB,
SPINDOC, SPINT2, SPMIP10, SPRYD7, SPSB2, SPTAN1, SQSTM1, SRBD1, SRPK1, SRPK3, SRPRA, SRRM2, SRSF3, SRSF4, SRSF5, SSNA1, SSR4, SSU72, ST3GAL3, ST6GALNAC6, STAB1, STAC3, STAG2, STAR, STARD3,
STEEP1, STIMATE, STK24, STK25, STK38, STKLD1, STRA13, STRN, STT3B, STUB1, STX12, STX5, STYX, SUMF2, SUMO1, SUOX, SUPT16H, SUPT3H, SUPT4H1, SUPV3L1, SURF1, SURF2, SURF4, SURF6, SUV39H1,
SWI5, SYAP1, SYCE2, SYNCRIP, SYNE4, SYNJ1, SYNRG, SYTL1, TAB1, TAF11, TAF12, TAF13, TAF2, TAF4, TAF8, TAFAZZIN, TAGLN, TAOK1, TAPBP, TARBP2, TAS1R3, TBC1D10A, TBC1D10C, TBC1D22B, TBC1D25,
TBC1D5, TBCC, TBCE, TBK1, TBL3, TCAP, TCEAL9, TCEANC, TCIRG1, TCTA, TCTN2, TDP1, TDP2, TDRD3, TEDC2, TEKTIP1, TELO2, TENT4A, TESMIN, TEX19, TEX22, TEX30, TEX38, TFB1M, TFE3,
TGDS, TGFB1, TGFB1I1, TGFBR3L, TGFBRAP1, TGIF1, TGM1, TGOLN2, THADA, THCYTX, THOC2, THOC5, THOC6, THTPA, THUMPD2, TICAM1, TIGD3, TIMM17B, TIMM8A, TIMM8B, TIMMDC1, TIPARP, TJAP1, TKT, TLCD1,
TM7SF2, TM9SF2, TMC4, TMCC2, TMCO4, TMEM120B, TMEM125, TMEM132A, TMEM150A, TMEM164, TMEM179B, TMEM183A, TMEM185A, TMEM190, TMEM200B, TMEM208, TMEM217, TMEM223, TMEM230, TMEM234, TMEM238, TMEM240, TMEM250, TMEM253, TMEM260,
TMEM267, TMEM63B, TMEM70, TMEM79, TMEM81, TMEM88, TMEM97, TMF1, TMOD4, TMTC4, TNFAIP2, TNFRSF12A, TNFRSF25, TNFRSF4, TNNC1, TNNT1, TNPO2, TNRC6C, TOMM22, TOMM34, TOPORS, TOR1AIP1, TOR1AIP2, TOR1B, TOR4A,
TP53I13, TPI1, TRAF4, TRAF7, TRAP1, TRAPPC12, TRAPPC2, TREML2, TREX1, TRIM11, TRIM13, TRIM17, TRIM3, TRIM39, TRIM65, TRIM72, TRMT10A, TRMT44, TRMT61B, TRMU, TRNAU1AP, TSACC, TSC2, TSLIG2, TSLIG3A,
TSPO2, TSPOAP1, TSR1, TSSK2, TSSK4, TSSK6, TSTD1, TTC16, TTC22, TTC27, TTC28, TTC36, TTC38, TTC7A, TTC9C, TTLL3, TUBA1C, TUBB4B, TUBGCP6, TULP3, TULP4, TUSC2, TUT1, TVP23B, TWNK,
TXK, TXNRD2, U2AF1, UAP1L1, UBA1, UBA5, UBA52, UBAC2, UBAP1L, UBC, UBE2A, UBE2C, UBE2E1, UBE2G2, UBE2I, UBE2Q1, UBE4A, UBL4A, UBL5, UBL7, UBTF, UCK1, UCKL1, UFSP1, UGGT1,
UHRF1, ULK1, ULK2, ULK3, UNC119, UNC13D, UNC5CL, UPF3B, UQCC2, UQCC4, UQCR11, UQCRB, URGCP, USP21, USP27X, USP33, USP34, USP4, USP46, USP49, USP9X, UTP14A, UTP15, UTY, UXT,
VAMP2, VAMP5, VAMP8, VAPA, VARS1, VARS2, VAV1, VBP1, VCL, VCPKMT, VDAC1, VDAC2, VEGFA, VEGFB, VKORC1, VMA12, VMA21, VMAC, VPS28, VPS39, VPS8, VWA7, WARS1, WAS, WASHC1,
WDR12, WDR13, WDR24, WDR25, WDR4, WDR44, WDR46, WDR55, WDR5B, WDR74, WDR83, WDR90, WFIKKN1, WHR1, WIPF2, WIPI2, WNK4, WTAP, XPO5, XRCC6, YIPF4, YIPF6, YJU2, YOD1, YRDC,
YTHDF3, ZBTB12, ZBTB14, ZBTB18, ZBTB22, ZBTB3, ZBTB7B, ZBTB9, ZC3H10, ZC3H13, ZC3HAV1L, ZCCHC9, ZDHHC11, ZDHHC12, ZDHHC14, ZDHHC16, ZDHHC24, ZDHHC4, ZDHHC9, ZER1, ZFAND3, ZFP36L2, ZFP82, ZFX, ZFYVE16,
ZGLP1, ZIC5, ZMAT1, ZMIZ2, ZMYND10, ZNF112, ZNF182, ZNF205, ZNF213, ZNF219, ZNF236, ZNF251, ZNF266, ZNF275, ZNF280C, ZNF316, ZNF318, ZNF322, ZNF346, ZNF385A, ZNF397, ZNF410, ZNF414, ZNF426, ZNF496,
ZNF526, ZNF593, ZNF598, ZNF646, ZNF653, ZNF665, ZNF668, ZNF669, ZNF703, ZNF710, ZNF740, ZNF76, ZNF761, ZNF768, ZNF800, ZNF93, ZNHIT2, ZSCAN10, ZSCAN21, ZSWIM8, ZZZ3

Gene set: POLR2AphosphoS2_MEL cell line_mm9_1
